Organism: Escherichia coli K-12
Source: Gene Ontology annotations
Aspect: biological process
Evidence codes: IBA biological aspect of ancestor; IDA direct assay; IEA electronic annotation

Genes annotated directly (1):
- tadA (tRNA adenosine(34) deaminase): acts upstream of or within, IDA PMID:12110595 | involved in, IEA; IBA

GO term: tRNA wobble adenosine to inosine editing
The process in which an adenosine at position 34 of a tRNA is post-transcriptionally converted to inosine. The wobble nucleoside of the tRNA sequence  (position 34) corresponds to the first position of the anticodon.
Identifier: GO:0002100
Parent terms: is a tRNA wobble base modification; is a adenosine to inosine editing
